Organism: Homo sapiens
Source: DISEASES (Jensen lab), knowledge channel; confidence from 1 to 5

Genes annotated directly (1):
- COL7A1 (collagen type VII alpha 1 chain): confidence 5, MedlinePlus

Term: epidermolysis bullosa dystrophica
An epidermolysis bullosa that is characterized by formation of recurrent blisters secondary to minor trauma in the skin and mucosa, especially in the hands, feet, knees, and elbows, and has material basis in mutation in COL7A1 gene, which encodes a protein that assists assembly of type VII collagen.
Identifier: DOID:4959
Synonyms: dystrophic epidermolysis bullosa; dystrophic epidermolysis bullosas; EBR1; RDEB
Parent terms: is a epidermolysis bullosa; is a collagen disease
